H3K4me2 skeletal muscle myoblast hg19
Homo sapiens, Enrichr library ENCODE Histone Modifications 2015

Set type: genes marked by a histone modification in a cell type, from ChIP-seq
Resource: http://genome.ucsc.edu/ENCODE/downloads.html

Genes (2000):
A2M, ABCB10, ABCD2, ABCG2, ABCG4, ABHD11, ABTB1, ACAD8, ACBD7, ACHE, ACIN1, ACKR3, ACP2, ACP7, ACSS1, ACTRT3, ACY1, ACY3, ADAM15, ADAMTS17, ADAMTS3, ADCK2, ADGB, ADH5, ADISSP,
ADNP2, ADORA2A-AS1, ADRA2A, AFG2A, AFG3L1P, AFMID, AGFG2, AHI1, AHI1-DT, AHSA1, AIFM1, AIFM3, AIMP2, AK9, AKAIN1, AKAP19, AKAP5, AKT3, ALDH2, ALDOC, ALG11, ALG8, ALKAL1, ALKBH4, ALKBH6,
AMER2, AMN1, AMPH, ANAPC16, ANAPC2, ANK3, ANKDD1A, ANKIB1, ANKRA2, ANKRD18DP, ANKRD20A5P, ANKRD22, ANKRD26, ANKRD29, ANKRD31, ANKRD34B, ANKRD35, ANKRD39, ANKRD40, ANKRD49, ANKRD55, ANKRD6, ANKRD63, ANKS1B, ANKS3,
ANO3, ANO5, ANOS1, ANXA4, AOC3, AP2A1, AP3B2, AP5Z1, APAF1, APBA1, APLF, APOBEC3B, APOL6, APOM, ARFGEF3, ARFIP2, ARG2, ARHGAP44, ARID3B, ARID4A, ARID5B, ARL2, ARL2-SNX15, ARL6, ARL6IP1,
ARL6IP5, ARL6IP6, ARMC3, ARMC7, ARMCX6, ARMH1, ARMH4, ARSA, ARSD, ARSK, ARTN, ASAP1, ASB16, ASB18, ASF1A, ASF1B, ASH1L, ASXL3, ATG10, ATG16L2, ATG3, ATM, ATP11A, ATP1A3, ATP1B2,
ATP2C1, ATP5MC2, ATP5MK, ATP5PB, ATP6V0A1, ATP6V0D1, ATP6V1E1, ATP8A2, ATRIP, ATRNL1, AUNIP, B3GNT4, B3GNT9, B9D2, BACH2, BARX2, BATF2, BBS5, BBS9, BCAM, BCAS3, BCKDHA, BCL11B, BCL2A1, BCL7B,
BCO2, BCS1L, BEND5, BEND6, BEST1, BEX2, BEX4, BHLHE22, BHMT2, BICRA, BICRAL, BIRC3, BLM, BLZF1, BMP8A, BMS1P4, BOC, BORA, BORCS7, BORCS7-ASMT, BPHL, BPNT1, BRIX1, BSCL2, BSDC1,
BSN, BSN-DT, BTN3A1, BTN3A3, C10orf71, C11ORF48, C11orf52, C12orf42, C12orf56, C14orf119, C16orf86, C17orf100, C18orf54, C19orf47, C19orf73, C1orf115, C1orf54, C1QTNF2, C20orf141, C3AR1, C3orf70, C4BPB, C4orf33, C4orf36, C4orf51,
C5orf22, C5orf46, C6orf62, C8orf33, C8orf48, CA8, CABCOCO1, CACNA1C, CACNA1G, CACNA2D2, CACNB2, CADM2, CALCA, CAMK4, CAMTA2, CAND2, CAPS2, CARD8-AS1, CARINH, CARMIL1, CARMIL3, CASKIN2, CASTOR3P, CATSPERE, CBX1,
CCDC107, CCDC117, CCDC122, CCDC136, CCDC138, CCDC141, CCDC149, CCDC163, CCDC169, CCDC169-SOHLH2, CCDC171, CCDC178, CCDC24, CCDC6, CCDC68, CCDC69, CCDC97, CCN4, CCNA1, CCNE2, CCNK, CCNT1, CCS, CD46, CD68,
CDC20B, CDC26, CDC40, CDC42SE1, CDC6, CDCA5, CDHR1, CDK11A, CDK11B, CELSR2, CELSR3, CENATAC, CENPH, CEP104, CEP250, CEP41, CEP43, CEP44, CEP70, CEP78, CEP83, CETN3, CFAP100, CFAP119, CFAP144,
CFAP161, CFAP20DC, CFAP210, CFAP221, CFAP263, CFAP46, CFAP53, CFAP58, CFAP68, CFAP70, CFAP73, CFAP74, CFAP91, CFAP92, CFP, CGN, CGREF1, CHCHD5, CHERP, CHKB, CHKB-CPT1B, CHMP1A, CHST13, CHST6, CHST8,
CHTOP, CIAPIN1, CIB1, CIDEA, CIMAP3, CIMIP2C, CIPC, CITED1, CKAP2, CLASP1, CLBA1, CLDN1, CLDN11, CLGN, CLIP3, CLMB, CLMN, CLOCK, CLP1, CLPP, CLPSL2, CLPTM1L, CLSTN1, CLSTN3, CLVS1,
CLXN, CMKLR2, CMYA5, CNIH3, CNKSR2, CNN2, CNOT3, CNPY4, CNTN5, COA7, COIL, COL11A1, COL14A1, COL21A1, COL23A1, COL24A1, COL4A5, COPE, COPG1, COQ5, COQ9, CORO1B, COX15, COX7A2, CPE,
CPEB1, CPSF7, CPT1C, CR1, CR1L, CRACDL, CREB5, CREBRF, CRIP3, CRNDE, CRYL1, CRYM, CRYZ, CSPG4, CSRP3, CTNNBIP1, CTNS, CTSF, CTTNBP2, CTU2, CUEDC1, CUL4A, CUL9, CWH43, CX3CL1,
CXCL1, CXCR4, CYB561D1, CYB5A, CYB5D2, CYP26B1, CYP27A1, CYP2J2, CYSRT1, DACH2, DAPK2, DAW1, DAZAP2, DBF4, DBI, DBX2, DCAF11, DCDC2B, DCTN5, DDIT4L, DDO, DDX12P, DDX42, DDX59, DDX60,
DELE1, DEMA1, DENND6B, DERL3, DESI1, DGKG, DGKZ, DHDH, DHODH, DHX57, DIDO1, DIPK1A, DIRAS2, DIRAS3, DIRC3, DISP2, DISP3, DKFZP566F0947, DLL4, DMAC2L, DMRT2, DNAAF11, DNAAF3, DNAAF8, DNAH11,
DNAH12, DNAH6, DNAH7, DNAI3, DNAJC14, DNAJC22, DNAJC27, DNAJC27-AS1, DNER, DNMT3A, DOCK3, DOCK8, DPP3, DPP7, DPY19L2, DPY19L2P2, DPY19L2P3, DPY19L2P4, DPY30, DPYSL2, DPYSL5, DRC1, DRC11, DRC5, DST,
DTD2, DTX3L, DUS4L, DUSP28, DUSP3, DYNLRB1, DYNLT2, DYNLT5, DYRK3, EBF2, ECD, ECE1, ECHDC2, ECT2L, EEF1A2, EFCAB10, EFCAB12, EFCAB13, EFCAB7, EFHC2, EFNA1, EFNA5, EFS, EGFEM1P, EGOT,
EGR4, EHHADH, EIF2S1, EIF3I, EIF5A, EIF5B, ELAPOR1, ELL3, ELOVL3, ELP2, EMC3, EML5, EMSY, EMX1, EN2, ENKD1, ENO4, ENPEP, ENPP3, ENPP4, ENTPD3, ENTPD5, ENTREP2, EPB41L4A, EPCIP,
EPG5, EPOP, EPSTI1, ERC1, ERC2, ERCC6L2-AS1, EREG, ERG, ERG28, ERICH3, ERICH6, ERMAP, ERMARD, ERMP1, ESM1, ESRRA, ETNK2, EXOC3, EXOSC7, EXT2, F2RL1, F2RL2, F3, FABP3, FAH,
FAHD2A, FAM114A2, FAM120A2P, FAM131A, FAM149A, FAM149B1, FAM161B, FAM184B, FAM201A, FAM216A, FAM222A, FAM225A, FAM225B, FAM229B, FAM241B, FAM47E-STBD1, FAM50B, FAM66C, FAM81A, FAM86EP, FANCA, FARS2, FASN, FAU, FBF1,
FBLN7, FBXL16, FBXL21P, FBXL6, FBXL9P, FBXO25, FBXO39, FBXO45, FBXO47, FCSK, FER1L5, FES, FGF12, FGF14-IT1, FGF18, FGF8, FHAD1, FHOD3, FIBIN, FIG4, FILIP1, FLJ13224, FLJ16779, FLJ30679, FLJ35024,
FLJ43390, FLYWCH2, FMO5, FN3K, FOXRED2, FREM2, FRK, FRMD3, FRRS1L, FSD2, FTL, FUT2BP, FUZ, FXN, FZD10-AS1, FZD4, FZD9, GAB3, GABRA3, GABRR1, GADL1, GALNT16, GALNT6, GAN, GARIN2,
GAS2, GATC, GBGT1, GDF5, GFOD2, GFRA2, GGA1, GGACT, GGPS1, GGT1, GGT5, GIN1, GINM1, GIT1, GJC3, GLB1L3, GLI3, GLIDR, GLIPR1L1, GLOD4, GLRA2, GLRA3, GLUD2, GLYATL1, GLYCTK,
GM2A, GMDS, GNA14, GNAL, GNAS, GNMT, GNPDA1, GNPTG, GNS, GOLT1A, GOT1, GPAM, GPATCH11, GPC5, GPN1, GPR152, GPR160, GPR176, GPR21, GPR37, GPR83, GPRASP3, GPRC5C, GRAMD1B, GRB14,
GRIK1, GRIN3A, GRK3, GRWD1, GSDMC, GSDMD, GSDME, GSTM4, GSTO2, GSX1, GTF2E1, GTF2H1, GUCY1A2, GUSBP5, GYG2P1, H2AC17, H2BC11, H2BC14, H2BC18, H2BC21, H2BC26, H2BC8, H2BC9, H2BP1, H4C8,
HACL1, HADHA, HADHB, HAP1, HAPLN3, HAR1B, HARS2, HAUS7, HBP1, HCG11, HCG25, HDAC11, HDLBP, HECTD2, HERC5, HES1, HES4, HEYL, HIP1, HIRA, HLCS, HLF, HMGA1P7, HMGCLL1, HOGA1,
HOXB13, HOXD1, HPCAL4, HPDL, HPS4, HPS5, HPSE, HRH1, HRH2, HSD17B2, HSD17B6, HSF1, HSPA4, HSPA6, HTR1E, HTR7, HTR7P1, HUNK, HYAL3, HYDIN, HYI, HYKK, IDH3G, IDUA, IFI27,
IFI27L2, IFIH1, IFT172, IFT22, IFT52, IFT56, IGSF9, IKZF3, IKZF5, IL10RA, IL11RA, IL12B, IL12RB2, IL1B, ILDR2, IMPDH1, ING2, INKA1, INO80, INPP5J, INSR, INSYN2A, INTS14, IPMK, IPO5,
IPO9, IQGAP2, IRAK3, IRF8, IRGQ, IRX6, ISCU, ISG15, ISLR, ISM2, ISY1, ISY1-RAB43, ITGA1, ITGA8, ITGB1BP1, ITGB3BP, ITPR1, ITPR3, ITPRIP, ITPRIPL1, JAZF1-AS1, JCHAIN, JUNB, KANK1, KATNAL2,
KBTBD11, KBTBD4, KCMF1, KCNC3, KCNE3, KCNF1, KCNH4, KCNJ8, KCNK1, KCNK6, KCNN4, KCNS2, KCNT1, KCTD14, KCTD5, KDM5D, KIAA0319, KIAA0825, KIAA0930, KIF26B, KIF5A, KIF6, KIF9, KIRREL2, KLC4,
KLF13, KLHDC1, KLHDC9, KLHL13, KLHL18, KLHL22, KLHL32, KLHL35, KNDC1, KPTN, KRABD3, KREMEN2, KRIT1, KRT19, KRTAP1-5, L3MBTL4, LAMC3, LARGE1, LBX1-AS1, LCE3A, LDHD, LEAP2, LENG1, LENG9, LETM1,
LGALSL, LGR5, LHFPL1, LHFPL3, LHX2, LHX6, LINC00102, LINC00163, LINC00339, LINC00460, LINC00471, LINC00473, LINC00475, LINC00670, LINC01530, LINC02393, LINC02872, LINC02908, LIPH, LMO1, LOC100128252, LOC100128288, LOC100129427, LOC100130093, LOC100130522,
LOC100130950, LOC100130987, LOC100130992, LOC100131067, LOC100131347, LOC100132111, LOC100132707, LOC100132987, LOC100133957, LOC100144603, LOC100216001, LOC100271702, LOC100271836, LOC100287015, LOC100287042, LOC100287482, LOC100287722, LOC100288181, LOC100288846, LOC100289178, LOC100289509, LOC100292680, LOC100379224, LOC100505633, LOC100505666,
LOC100505681, LOC100505702, LOC100505715, LOC100506013, LOC100506190, LOC100506474, LOC100506874, LOC100506895, LOC100506930, LOC100506994, LOC100507055, LOC100507173, LOC100507462, LOC100507564, LOC100507589, LOC100507632, LOC100859930, LOC144486, LOC147804, LOC149086, LOC151174, LOC200726, LOC219347, LOC253039, LOC254128,
LOC255130, LOC283194, LOC283392, LOC283481, LOC283683, LOC283856, LOC284023, LOC284751, LOC284798, LOC285375, LOC285626, LOC339803, LOC375190, LOC375196, LOC387723, LOC389033, LOC392232, LOC401463, LOC439949, LOC439990, LOC440925, LOC442421, LOC494558, LOC554206, LOC595101,
LOC63930, LOC641298, LOC643037, LOC643387, LOC643650, LOC643733, LOC643770, LOC643923, LOC643988, LOC644145, LOC644554, LOC646999, LOC648987, LOC728024, LOC728084, LOC728743, LOC728819, LOC729234, LOC729852, LOC729911, LOC730102, LOC90834, LOC91450, LOC96610, LONRF1,
LONRF3, LPCAT3, LRCH3, LRFN2, LRFN3, LRGUK, LRIG1, LRRC14B, LRRC37A3, LRRC40, LRRC71, LRRIQ1, LRRK2, LRRN3, LRRTM3, LRWD1, LTBP3, LTC4S, LYPD5, LYRM2, LYRM7, LYSET, LYSMD1, LZTR1, MACF1,
MACROH2A2, MAD2L1, MAGI2, MAGOH, MAL, MAN2C1, MANEAL, MANSC1, MAP1LC3B2, MAP2K5, MAP2K6, MAP2K7, MAP7, MAPK15, MAPKAPK5, MARK1, MARK2P9, MASTL, MBNL1-AS1, MBOAT1, MCAM, MCCC2, MCF2L, MCFD2, MCHR1,
MCM10, MCM8, MCOLN3, MCPH1, MEAK7, MED11, MED16, MED31, MEF2B, MEI1, MEIOC, MELTF, MEOX2, MERTK, MESD, METTL26, METTL27, MFAP3, MFSD6, MGAT2, MGC27382, MIDN, MIGA2, MIPOL1, MIR1-1HG,
MIR1234, MIR1288, MIR152, MIR199A1, MIR298, MIR34B, MIR3621, MIR3664, MIR3687, MIR4664, MIR4767, MIR4783, MIR4784, MIR550A1, MIR550B1, MIR554, MIR609, MIR718, MIR933, MISO1, MITD1, MKX, MLF1, MLLT11, MLXIPL,
MMP16, MMP7, MMUT, MN1, MNS1, MNX1, MOAP1, MOGAT1, MORC2-AS1, MORN2, MOSPD2, MPP7, MPV17L2, MPZL3, MRGPRE, MRM2, MROCKI, MRPL2, MRPL20, MRPL30, MRPL39, MRPL46, MRPL47, MRPL49, MRPL9,
MRPS11, MRPS12, MRPS18C, MSL3B, MSS51, MSX2P1, MT1F, MT1G, MT1M, MT3, MTA3, MTARC2, MTCL3, MTFR2, MTHFSD, MTIF2, MTMR11, MTNR1B, MTRFR, MTTP, MTX1, MVB12A, MVD, MVK, MX1,
MYH1, MYO3B, MYO6, MYORG, MYRIP, MZT1, MZT2A, MZT2B, NAA15, NAA80, NACAD, NACC1, NALCN, NAP1L2, NAPRT, NBPF3, NCAPH2, NCDN, NCKAP5, NCOA7, NDST2, NDUFA11, NDUFAF1, NDUFAF3, NDUFAF4,
NDUFB9, NDUFC2, NDUFC2-KCTD14, NDUFS3, NECAB1, NECAP1, NECTIN1, NEFL, NEMP1, NEMP2, NEO1, NEURL2, NEURL3, NEURL4, NEUROG2, NFATC4, NFE2, NFIL3, NFS1, NGLY1, NHLRC1, NICN1, NIPAL1, NIPAL3, NIPSNAP1,
NIPSNAP3B, NKAPL, NKD1, NKRF, NKX1-2, NKX2-3, NKX2-5, NLRP1, NMBR, NME5, NME6, NMI, NMNAT1, NMU, NOD1, NOL7, NOS1AP, NOVA1, NPAS3, NPEPL1, NPM3, NR1H2, NR2C1, NR2C2, NR2F1,
NRIP2, NSL1, NSMCE1, NSUN2, NSUN5, NT5C1A, NTHL1, NTRK3, NUDT1, NUDT16, NUDT17, NUDT22, NUDT6, NUP188, NUP93, OAF, OAS2, OGDHL, OLFM1, OLIG2, OMD, OPHN1, OR51T1, ORAI1, ORC1,
ORC3, ORC4, OSCP1, OSTF1, OTUB2, OTUD5, OTX1, OXGR1, OXSM, P3H4, P4HB, PACSIN3, PAF1, PAFAH1B3, PAIP1, PAK1, PAK1IP1, PAK6-AS1, PALB2, PAN2, PARD6B, PARPBP, PBLD, PBX4, PCBD2,
PCDH15, PCDHA3, PCDHA7, PCDHB1, PCDHB10, PCDHB11, PCDHB14, PCDHB3, PCDHB7, PCDHB9, PCDHGA1, PCDHGA10, PCDHGB1, PCDHGB5, PCDHGB7, PCID2, PCLAF, PCLO, PCNT, PCP4L1, PCSK4, PCYOX1, PDAP1, PDCD11, PDE1B,
PDE4D, PDIA3P1, PDK4, PEMT, PER3, PES1, PEX11A, PEX11G, PEX26, PEX3, PEX7, PF4V1, PFKFB4, PFKM, PGAM2, PGCKA1, PGLS, PGM5, PHB1, PHF11, PHF24, PHF7, PHOSPHO2, PHOSPHO2-KLHL23, PIGA,
PIGU, PIK3R2, PIPOX, PITPNC1, PITX3, PKD2, PLA2G4C, PLA2R1, PLAG1, PLCD4, PLCXD3, PLD2, PLD3, PLEK2, PLEKHG1, PLEKHG5, PLEKHH3, PLIN5, PLLP, PLOD2, PLOD3, PLPPR1, PLPPR5, PLS1, PMFBP1,
PMS1, PMVK, PNO1, PNPLA7, PODNL1, POLE2, POLR1C, POLR1H, POLR2B, POLR2I, POLR2J3, POLR3D, POLR3F, POLR3K, PON2, POP4, POP5, POU4F1, PPCS, PPP1R14A, PPP1R1B, PPP1R37, PPP1R3A, PPP1R3G, PPP1R42,
PPP1R7, PPP2R3B, PPP4R3B, PPWD1, PRDM10-DT, PRDX2, PRDX5, PRELID2, PREX2, PRH1-PRR4, PRKAA2, PRKAB1, PRKACB, PRMT7, PROCR, PRORP, PROX1, PRPF31, PRPF38A, PRPSAP2, PRR29, PRR5, PRRG4, PRSS35, PRUNE1,
PSENEN, PSMA7, PSMC4, PSMC5, PSMD5, PSMG1, PTCD2, PTCHD1, PTGDR, PTGER1, PTGER3, PTGS1, PTH2R, PTMS, PTPA, PTPN23, PTPRD, PUS3, PUS7L, PWWP2B, PWWP3B, PXYLP1, QARS, QRFPR, QTGAL,
R3HDM1, RAB1B, RAB27A, RAB27B, RAB33A, RAB39A, RAB39B, RAB3IL1, RAB42, RAB4B, RAB4B-EGLN2, RAB6B, RABGGTA, RAC2, RAD1, RAD51AP1, RAD51AP2, RAD54L2, RAD9A, RAET1G, RAET1K, RANBP2, RAP1GAP, RAPGEF2, RAPGEF3,
RAPGEF6, RARS2, RASD1, RASL10B, RASL11B, RASSF6, RAVER1, RAVER2, RAX, RBM18, RBM20, RBM34, RBM42, RBM5-AS1, RBP1, RCAN3, RCAN3AS, RCN1, RCOR2, RDH13, REEP3, RELB, REM1, RERG, RETREG3,
RETSAT, RFK, RFX7, RGS16, RGS22, RHBDF2, RHBG, RHPN1-AS1, RIBC2, RIC8A, RIC8B, RIMKLA, RIMS1, RIN1, RING1, RIPK2, RIPPLY3, RITA1, RMI2, RND1, RNF135, RNF138P1, RNF157, RNF166, RNF182,
RNF207, RNF25, RNF43, RNLS, RNU12, RO60, ROMO1, ROPN1L, RPA1, RPIA, RPL23AP82, RPL36AL, RPL37A, RPL39L, RPP38-DT, RPP40, RPPH1, RPRM, RPSA2, RPUSD1, RPUSD4, RRAGC, RRAGD, RRP36, RRP7A,
RSAD2, RSPH1, RSPH3, RSPH4A, RTL3, RTN1, RUFY4, RUNDC1, RUNDC3B, RUNX2, RWDD4, RYK, S100A13, S100A3, SACK1B, SAMD12, SAMD8, SANBR, SARS2, SATB2, SBDSP1, SBSPON, SCAND3, SCARNA2, SCG2,
SCG3, SCGN, SCIN, SCLY, SCN1B, SCN3B, SCNM1, SCPEP1, SCRT2, SDF2, SDHAP3, SDHD, SDR42E1, SEC14L5, SEC16A, SEC22C, SEC24C, SEC31B, SELENOF, SEMA3B, SEMA4B, SEMA5B, SENP1, SENP3, SENP3-EIF4A1,
SEPHS1, SERGEF, SERHL2, SERINC5, SERP2, SERPINA5, SERPINB9P1, SERPINH1, SF3B2, SF3B6, SGCG, SGMS1, SGSM1, SH3BP4, SH3RF2, SHISAL2A, SHROOM1, SIGLEC1, SIRAL1, SIRT5, SIX3, SKOR1, SLAIN1, SLC10A4, SLC12A5,
SLC12A8, SLC12A9, SLC16A10, SLC17A5, SLC17A9, SLC18B1, SLC19A3, SLC1A1, SLC22A23, SLC25A19, SLC25A27, SLC25A34, SLC25A40, SLC25A45, SLC25A48, SLC25A5-AS1, SLC25A53, SLC26A6, SLC27A1, SLC30A6, SLC33A2, SLC35B1, SLC35F1, SLC35F3, SLC35H1,
SLC38A12, SLC38A3, SLC39A1, SLC40A1, SLC44A3, SLC50A1, SLC51B, SLC60A2, SLC66A1, SLC66A1LP, SLC66A3, SLC68A1, SLC7A6OS, SLC7A7, SLITRK1, SLITRK3, SLMAP, SMG5, SMIM10L2A, SMIM26, SMIM8, SMPD2, SMUG1, SMYD4, SNAI3,
SNAP91, SNCB, SNORA16A, SNORA26, SNORA9, SNORD114-21, SNORD15B, SNORD27, SNORD35B, SNORD4A, SNORD50B, SNORD54, SNORD58C, SNORD60, SNPH, SNRNP200, SNX10, SNX16, SOCS1, SOWAHB, SOX7, SPA17, SPAG17, SPAG5, SPAG5-AS1,
SPAG6, SPATA13, SPATA33, SPATA4, SPCS1, SPHK1, SPMIP4, SPOCK2, SPP1, SPRY3, SPSB3, SPSB4, SRM, SRRD, SRSF11, SRSF5, SSBP3, SSH3, SSMEM1, SSNA1, ST7-OT4, ST8SIA6, STEAP4, STK32C, STK36,
STRA13, STT3A, STUB1, STX4, STX5, STX8, SUGT1P1, SULT1A2, SUMF2, SUOX, SUPT3H, SUPT6H, SURF1, SURF2, SUV39H1, SUV39H2, SYCE2, SYF2, SYN1, SYNC, SYNGR1, SYNGR2, TAC1, TACR3, TADA3,
TAF12, TAF6, TAF6L, TAF9, TAPBPL, TATDN1, TATDN3, TBC1D1, TBC1D30, TBC1D8, TBC1D9, TBL1X, TBX2, TBXA2R, TBXT, TCEANC, TCF7, TCN2, TDP1, TEDC1, TEFM, TEK, TEKT4, TENT5C, TESC,
TEX9, TFAP2E, TFB1M, TGFA, THAP10, THAP4, THAP7-AS1, THAP8, THNSL1, THOC1, THOC3, THOC5, THOC7, THUMPD3, THYN1, TIGD5, TIGD6, TIGD7, TIMELESS, TIMM10B, TIMM29, TIMM8B, TIRAP, TKFC, TLE2,
TLE5, TLR5, TLX1NB, TLX2, TM6SF2, TM7SF3, TM9SF1, TMC7, TMCO1, TMCO4, TMED1, TMEM106A, TMEM116, TMEM121B, TMEM126B, TMEM128, TMEM129, TMEM130, TMEM132E-DT, TMEM138, TMEM140, TMEM145, TMEM147, TMEM14A, TMEM150C,
TMEM161B, TMEM179, TMEM182, TMEM198B, TMEM208, TMEM221, TMEM229B, TMEM232, TMEM234, TMEM45A, TMEM52, TMEM59L, TMEM60, TMEM67, TMEM74, TMEM79, TMEM87A, TMSB15B, TMTC2, TMUB2, TNFAIP8, TNFRSF1B, TNFSF10, TNFSF18, TNFSF9,
TNRC6B, TOMM20L, TOMM70, TOR1A, TOX4, TPGS1, TPM3, TRAF5, TRAPPC11, TRAPPC2, TRAPPC2B, TRAPPC8, TRERF1, TRIAP1, TRIL, TRIM25, TRIM45, TRIM6-TRIM34, TRIM63, TRMO, TRMT10A, TRMT2A, TRMT6, TRMT61A, TRPT1,
TSACC, TSC1, TSC2, TSG101, TSHZ2, TSNARE1, TSPAN10, TSPAN19, TSR3, TTC13, TTC23L, TTC29, TTC38, TTI2, TTLL12, TTLL13, TTLL3, TTLL5, TTPA, TUBG1, TUT1, TUT4, TYK2, TYMSOS, TYW5,
UBE2D4, UBE2I, UBL5, UBR4, UFD1, ULBP2, ULBP3, ULK3, UNC119B, UNC5D, UNQ6494, UQCC3, UQCR11, UROD, USE1, USP11, USP18, USP20, USP4, USP43, UTP15, UTP25, VAMP2, VAT1L, VAX1,
VEPH1, VHL, VMO1, VPS11, VPS16, VPS35, VPS45, VRK3, VTI1A, VTRNA1-1, VTRNA1-3, VWA2, WASF2, WASH2P, WBP2, WBP4, WDR17, WDR45, WDR54, WDR5B, WDR73, WDR89, WIF1, WNT3, WSB2,
WTIP, XAB2, XK, XPNPEP2, YIPF1, YIPF3, YRDC, ZBBX, ZBP1, ZBTB14, ZBTB17, ZBTB3, ZBTB45, ZBTB47, ZBTB49, ZBTB7B, ZBTB8B, ZC3H12D, ZCCHC14, ZCCHC9, ZDHHC1, ZDHHC16, ZDHHC3, ZDHHC4, ZFAT,
ZFHX4, ZFP2, ZFP3, ZFPL1, ZFYVE21, ZFYVE28, ZHX1-C8orf76, ZHX2, ZIK1, ZMAT1, ZMYND10, ZNF114, ZNF132, ZNF142, ZNF174, ZNF177, ZNF204P, ZNF214, ZNF217, ZNF22-AS1, ZNF221, ZNF223, ZNF271P, ZNF285, ZNF286A,
ZNF296, ZNF300, ZNF321P, ZNF324B, ZNF333, ZNF334, ZNF337, ZNF33B, ZNF354B, ZNF354C, ZNF391, ZNF418, ZNF420, ZNF43, ZNF432, ZNF436-AS1, ZNF440, ZNF444, ZNF491, ZNF501, ZNF503, ZNF510, ZNF519, ZNF525, ZNF527,
ZNF528, ZNF540, ZNF547, ZNF561, ZNF564, ZNF566, ZNF57, ZNF571, ZNF573, ZNF575, ZNF584, ZNF585B, ZNF589, ZNF600, ZNF614, ZNF623, ZNF660, ZNF695, ZNF700, ZNF721, ZNF724, ZNF747, ZNF75A, ZNF761, ZNF763,
ZNF77, ZNF774, ZNF775, ZNF781, ZNF79, ZNF790, ZNF791, ZNF804B, ZNF815P, ZNF837, ZNF845, ZNF878, ZNF883, ZNF90, ZNHIT1, ZNRF2P2, ZSCAN12, ZSCAN2, ZSCAN20, ZSCAN22, ZSCAN30, ZSCAN32, ZSWIM2, ZWINT, ZZEF1
